Gene set: PMC7825356-8844261.f3.docx-118-ZNF461 ZNF461
Species: Homo sapiens
Database: Enrichr library Rummagene transcription factors
Study: PMC7825356
Set type: gene sets mined from supplementary tables of open-access papers
Resource: https://rummagene.com/

Genes (41):
ZNF383, PAF1, PAK4, EIF3K, SAMD4B, KCNK6, HNRNPL, TSLIG3C, LRFN1, SPRED3, FBXO17, ZNF585A, ACP7, FBXO27, ZNF585B, MRPS12, IFNL1, SIPA1L3, NCCRP1, IFNL2, SYCN, CAPN12, YIF1B, CATSPERG, ECH1,
ZNF569, CCER2, WDR87, ZFP30, GMFG, PSMD8, SIRT2, LGALS4, RASGRP4, DPF1, RYR1, SARS2, MAP4K1, ACTN4, SPINT2, IFNL3
